# DACT2

Organism: Homo sapiens
Source: miEAA, miRTarBase mature

microRNAs (2):
hsa-miR-128-3p, hsa-miR-193b-3p
